Organism: Candida dubliniensis CD36
Source: Gene Ontology annotations
Aspect: biological process
Evidence codes: IEA electronic annotation

Genes annotated directly (1):
- RAD18 (E3 ubiquitin-protein ligase): acts upstream of or within, IEA

Further genes annotated to more specific terms (7):
CD36_02230, CD36_13030, MPH1, RAD1, RAD14, RAD2, RAD51

GO term: interstrand cross-link repair
Removal of a DNA interstrand crosslink (a covalent attachment of DNA bases on opposite strands of the DNA) and restoration of the DNA. DNA interstrand crosslinks occur when both strands of duplex DNA are covalently tethered together (e.g. by an exogenous or endogenous agent), thus preventing the strand unwinding necessary for essential DNA functions such as transcription and replication.
Identifier: GO:0036297
Synonyms: ICL repair
Parent terms: is a DNA repair
Child terms with annotated genes: recombinational interstrand cross-link repair (2); nucleotide-excision repair involved in interstrand cross-link repair (5)
